Compound: CHLORAMPHENICOL PALMITATE
Species: Homo sapiens
Database: DSigDB
Evidence: PubChem bioassay activity

Targets (1):
- AR (androgen receptor): Potency 29.8493 uM
